DHX9 (Homo sapiens): relations recorded in MSigDB transcription factor motif sets

DHX9 has its expression controlled by HNF1A; LEF1; NRF1; SP1.